EEF1AKMT3 (Homo sapiens): relations recorded in curated interaction databases

EEF1AKMT3 interacts with AACS (BioGRID) [PMID 33961781]; ABCD1 (BioGRID) [PMID 33961781]; ABCF3 (BioGRID) [PMID 33961781]; ACTR5 (BioGRID) [PMID 33961781]; ACTR8 (BioGRID) [PMID 33961781]; AGAP3 (BioGRID) [PMID 33961781]; AKAP10 (BioGRID) [PMID 33961781]; AKT1 (BioGRID) [PMID 33961781]; ALDH3B1 (BioGRID) [PMID 33961781]; ALS2CL (IntAct/BioGRID) [PMID 32296183]; ANAPC1 (BioGRID) [PMID 33961781]; ANAPC7 (BioGRID) [PMID 33961781]; ANKHD1 (BioGRID) [PMID 33961781]; ANKLE2 (BioGRID) [PMID 33961781]; ANKRD27 (BioGRID) [PMID 33961781]; ANKS1A (BioGRID) [PMID 33961781]; AP1G2 (BioGRID) [PMID 33961781]; APAF1 (BioGRID) [PMID 33961781]; AQR (BioGRID) [PMID 33961781]; ARAF (BioGRID) [PMID 33961781]; ARAP1 (BioGRID) [PMID 33961781]; ARAP3 (BioGRID) [PMID 33961781]; ARHGAP29 (BioGRID) [PMID 33961781]; ARHGEF1 (BioGRID) [PMID 33961781]; ARHGEF10 (BioGRID) [PMID 33961781].
EEF1AKMT3 interacts with ARHGEF12 (BioGRID) [PMID 33961781]; ARHGEF2 (BioGRID) [PMID 33961781]; ARMC6 (BioGRID) [PMID 33961781]; ARMCX5 (BioGRID) [PMID 33961781]; ASCC2 (BioGRID) [PMID 33961781]; ASCC3 (BioGRID) [PMID 33961781]; ATG5 (BioGRID) [PMID 33961781]; AXL (BioGRID) [PMID 33961781]; BAG2 (BioGRID) [PMID 23349634]; BAG6 (BioGRID) [PMID 23349634]; BANP (BioGRID) [PMID 33961781]; BRAT1 (BioGRID) [PMID 33961781]; CAMK1 (BioGRID) [PMID 33961781]; CAMK1D (BioGRID) [PMID 33961781]; CAMK4 (BioGRID) [PMID 33961781]; CAMKK2 (BioGRID) [PMID 33961781]; CCAR2 (BioGRID) [PMID 23349634]; CCT2 (BioGRID) [PMID 23349634]; CCT3 (BioGRID) [PMID 23349634]; CCT4 (BioGRID) [PMID 23349634]; CCT5 (BioGRID) [PMID 23349634]; CCT6A (BioGRID) [PMID 23349634]; CCT6B (BioGRID) [PMID 23349634]; CCT7 (BioGRID) [PMID 23349634]; CCT8 (BioGRID) [PMID 23349634].
EEF1AKMT3 interacts with CCZ1 (BioGRID) [PMID 33961781]; CCZ1B (BioGRID) [PMID 33961781]; CDC42BPG (BioGRID) [PMID 33961781]; CDC42EP1 (BioGRID) [PMID 33961781]; CDK11A (BioGRID) [PMID 33961781]; CDK11B (BioGRID) [PMID 33961781]; CDK6 (BioGRID) [PMID 33961781]; CHD1L (BioGRID) [PMID 33961781]; CHEK2 (BioGRID) [PMID 33961781]; CHTF18 (BioGRID) [PMID 33961781]; CHUK (BioGRID) [PMID 33961781]; CNOT10 (BioGRID) [PMID 33961781]; COASY (BioGRID) [PMID 33961781]; CTDP1 (BioGRID) [PMID 33961781]; CTR9 (BioGRID) [PMID 33961781]; CTSB (BioGRID) [PMID 23349634]; CUL7 (BioGRID) [PMID 33961781]; CUL9 (BioGRID) [PMID 33961781]; DCAKD (BioGRID) [PMID 33961781]; DCUN1D5 (BioGRID) [PMID 33961781]; DDX39A (BioGRID) [PMID 32393512]; DGKA (BioGRID) [PMID 33961781]; DHFR (BioGRID) [PMID 33961781]; DHX32 (BioGRID) [PMID 33961781]; DIS3 (BioGRID) [PMID 33961781].
EEF1AKMT3 interacts with DNAAF5 (BioGRID) [PMID 33961781]; DNAJA1 (BioGRID) [PMID 23349634]; DNAJA2 (BioGRID) [PMID 23349634]; DNMBP (BioGRID) [PMID 33961781]; DOCK5 (BioGRID) [PMID 33961781]; DOCK6 (BioGRID) [PMID 33961781]; DOCK7 (BioGRID) [PMID 33961781]; DSC2 (BioGRID) [PMID 33961781]; DSCC1 (BioGRID) [PMID 33961781]; DUSP4 (BioGRID) [PMID 33961781]; DVL2 (BioGRID) [PMID 33961781]; EDRF1 (BioGRID) [PMID 33961781]; EHBP1 (BioGRID) [PMID 33961781]; EHBP1L1 (BioGRID) [PMID 33961781]; EHD2 (BioGRID) [PMID 33961781]; EHD4 (BioGRID) [PMID 33961781]; EIF2AK2 (BioGRID) [PMID 33961781]; EIF2AK4 (BioGRID) [PMID 33961781]; EIF4E2 (BioGRID) [PMID 33961781]; EIF4G2 (BioGRID) [PMID 33961781]; ELAVL1 (BioGRID) [PMID 19322201]; ELMO3 (BioGRID) [PMID 33961781]; ERCC6L (BioGRID) [PMID 33961781]; ERF (BioGRID) [PMID 33961781]; ESPN (BioGRID) [PMID 33961781].
EEF1AKMT3 interacts with ETV3 (BioGRID) [PMID 33961781]; EYA3 (BioGRID) [PMID 33961781]; FAM91A1 (BioGRID) [PMID 33961781]; FANCA (BioGRID) [PMID 33961781]; FBXO7 (BioGRID) [PMID 33961781]; FKBP5 (BioGRID) [PMID 33961781]; FKBP8 (BioGRID) [PMID 33961781]; FOXK1 (BioGRID) [PMID 33961781]; FOXK2 (BioGRID) [PMID 33961781]; FOXP4 (BioGRID) [PMID 33961781]; GAK (BioGRID) [PMID 33961781]; GAPVD1 (BioGRID) [PMID 33961781]; GCN1 (BioGRID) [PMID 33961781]; GEMIN4 (BioGRID) [PMID 33961781]; GEMIN5 (BioGRID) [PMID 33961781]; GIT1 (BioGRID) [PMID 33961781]; GOLGA2 (BioGRID) [PMID 33961781]; GOPC (BioGRID) [PMID 33961781]; GPAT2 (BioGRID) [PMID 33961781]; GPSM1 (BioGRID) [PMID 33961781]; GRIPAP1 (BioGRID) [PMID 33961781]; GTF2I (BioGRID) [PMID 33961781]; GTF3C1 (BioGRID) [PMID 33961781]; HAUS5 (BioGRID) [PMID 33961781]; HAUS6 (BioGRID) [PMID 33961781].
EEF1AKMT3 interacts with HDLBP (BioGRID) [PMID 33961781]; HELLS (BioGRID) [PMID 33961781]; HELZ (BioGRID) [PMID 33961781]; HERC1 (BioGRID) [PMID 33961781]; HOOK1 (BioGRID) [PMID 33961781]; HPS5 (BioGRID) [PMID 33961781]; HSF1 (BioGRID) [PMID 33961781]; HSP90AA1 (BioGRID) [PMID 23349634]; HSP90AB1 (BioGRID) [PMID 23349634]; HSP90AB2P (BioGRID) [PMID 23349634]; HSP90AB4P (BioGRID) [PMID 23349634]; HSPA14 (BioGRID) [PMID 33961781]; HSPA1L (BioGRID) [PMID 23349634]; HSPA2 (BioGRID) [PMID 23349634]; HSPA5 (BioGRID) [PMID 23349634]; HSPA7 (BioGRID) [PMID 23349634]; HSPA8 (BioGRID) [PMID 23349634]; HSPB1 (BioGRID) [PMID 33961781]; HSPD1 (BioGRID) [PMID 23349634]; HUWE1 (BioGRID) [PMID 23349634]; IFT122 (BioGRID) [PMID 33961781]; IFT140 (BioGRID) [PMID 33961781]; IGBP1 (BioGRID) [PMID 23349634]; IKBKB (BioGRID) [PMID 33961781]; IKBKG (BioGRID) [PMID 33961781].
EEF1AKMT3 interacts with INTS3 (BioGRID) [PMID 33961781]; IQSEC1 (BioGRID) [PMID 33961781]; IRAK1 (BioGRID) [PMID 33961781]; IRF2BP1 (BioGRID) [PMID 33961781]; KDM5C (BioGRID) [PMID 33961781]; KIAA1671 (BioGRID) [PMID 33961781]; KIF4A (BioGRID) [PMID 33961781]; KIFBP (BioGRID) [PMID 33961781]; KIFC1 (BioGRID) [PMID 33961781]; KLHDC2 (BioGRID) [PMID 33961781]; KNTC1 (BioGRID) [PMID 33961781]; LAMP2 (BioGRID) [PMID 23349634]; LARP4B (BioGRID) [PMID 33961781]; LDHA (BioGRID) [PMID 23349634]; LDHB (BioGRID) [PMID 23349634]; LLGL1 (BioGRID) [PMID 33961781]; LLGL2 (BioGRID) [PMID 33961781]; LRRC41 (BioGRID) [PMID 33961781]; LSS (BioGRID) [PMID 33961781]; MAGEB4 (IntAct/BioGRID) [PMID 32296183]; MAP2K2 (BioGRID) [PMID 33961781]; MAP2K3 (BioGRID) [PMID 33961781]; MAP2K7 (BioGRID) [PMID 33961781]; MAP3K5 (BioGRID) [PMID 33961781]; MAP3K6 (BioGRID) [PMID 33961781].
EEF1AKMT3 interacts with MAPK14 (BioGRID) [PMID 33961781]; MAPK8 (BioGRID) [PMID 33961781]; MAPRE2 (BioGRID) [PMID 33961781]; MDH2 (BioGRID) [PMID 23349634]; MDN1 (BioGRID) [PMID 33961781]; METTL13 (BioGRID) [PMID 33961781]; MEX3D (BioGRID) [PMID 33961781]; MOCS3 (BioGRID) [PMID 33961781]; MPP7 (BioGRID) [PMID 33961781]; MSRB3 (IntAct/BioGRID) [PMID 32296183]; MTA3 (BioGRID) [PMID 33961781]; MTCL1 (BioGRID) [PMID 33961781]; MTR (BioGRID) [PMID 33961781]; MYO1B (BioGRID) [PMID 33961781]; NAB1 (BioGRID) [PMID 33961781]; NAB2 (BioGRID) [PMID 33961781]; NAV1 (BioGRID) [PMID 33961781]; NBEAL2 (BioGRID) [PMID 33961781]; NCAPD2 (BioGRID) [PMID 33961781]; NCAPG (BioGRID) [PMID 33961781]; NEIL2 (BioGRID) [PMID 33961781]; NEK9 (BioGRID) [PMID 33961781]; NFKB1 (BioGRID) [PMID 33961781]; NFKB2 (BioGRID) [PMID 33961781]; NIBAN2 (BioGRID) [PMID 33961781].
EEF1AKMT3 interacts with NLRP2 (BioGRID) [PMID 33961781]; NOC2L (BioGRID) [PMID 33961781]; NPRL3 (BioGRID) [PMID 33961781]; NR1D1 (BioGRID) [PMID 33961781]; NTPCR (BioGRID) [PMID 23349634]; ODAD2 (BioGRID) [PMID 33961781]; OSBPL10 (BioGRID) [PMID 33961781]; OSBPL3 (BioGRID) [PMID 33961781]; OSBPL8 (BioGRID) [PMID 33961781]; OXSR1 (BioGRID) [PMID 33961781]; PAF1 (BioGRID) [PMID 33961781]; PARP14 (BioGRID) [PMID 33961781]; PATJ (BioGRID) [PMID 33961781]; PBK (BioGRID) [PMID 33961781]; PDCD5 (BioGRID) [PMID 23349634]; PDXDC1 (BioGRID) [PMID 33961781]; PDZD8 (BioGRID) [PMID 33961781]; PEX1 (BioGRID) [PMID 33961781]; PFDN1 (BioGRID) [PMID 23349634]; PFDN2 (BioGRID) [PMID 23349634]; PFDN4 (BioGRID) [PMID 23349634]; PFDN5 (BioGRID) [PMID 23349634]; PFDN6 (BioGRID) [PMID 23349634]; PHKB (BioGRID) [PMID 33961781]; PHLDA1 (BioGRID) [PMID 33961781].
EEF1AKMT3 interacts with PI4KA (BioGRID) [PMID 33961781]; PIK3C2A (BioGRID) [PMID 33961781]; PKMYT1 (BioGRID) [PMID 33961781]; PLCD3 (BioGRID) [PMID 33961781]; PLEKHG4 (BioGRID) [PMID 33961781]; PMVK (BioGRID) [PMID 33961781]; POLD1 (BioGRID) [PMID 33961781]; POLE (BioGRID) [PMID 33961781]; POLE2 (BioGRID) [PMID 33961781]; PPFIBP1 (BioGRID) [PMID 33961781]; PPIP5K1 (BioGRID) [PMID 33961781]; PPP6C (BioGRID) [PMID 23349634]; PPP6R2 (BioGRID) [PMID 33961781]; PRIM1 (BioGRID) [PMID 33961781]; PRKD2 (BioGRID) [PMID 33961781]; PSD3 (BioGRID) [PMID 33961781]; PTBP3 (BioGRID) [PMID 33961781]; QRICH1 (BioGRID) [PMID 33961781]; RABL2A (BioGRID) [PMID 33961781]; RAD17 (BioGRID) [PMID 33961781]; RAD50 (BioGRID) [PMID 33961781]; RAF1 (BioGRID) [PMID 33961781]; RBCK1 (BioGRID) [PMID 33961781]; RELA (BioGRID) [PMID 33961781]; RELB (BioGRID) [PMID 33961781].
EEF1AKMT3 interacts with RGL3 (BioGRID) [PMID 33961781]; RGPD5 (BioGRID) [PMID 33961781]; RGPD6 (BioGRID) [PMID 33961781]; RHOBTB3 (BioGRID) [PMID 33961781]; RHPN2 (BioGRID) [PMID 33961781]; RICTOR (BioGRID) [PMID 33961781]; RIN1 (BioGRID) [PMID 33961781]; RINL (BioGRID) [PMID 33961781]; RINT1 (BioGRID) [PMID 33961781]; RIPK1 (BioGRID) [PMID 33961781]; RNF123 (BioGRID) [PMID 33961781]; RNF126 (BioGRID) [PMID 23349634]; RNF31 (BioGRID) [PMID 33961781]; RNGTT (BioGRID) [PMID 33961781]; RPAP1 (BioGRID) [PMID 33961781]; RPRD1A (BioGRID) [PMID 33961781]; RPS6KA2 (BioGRID) [PMID 33961781]; RPS6KA3 (BioGRID) [PMID 33961781]; RPS6KA4 (BioGRID) [PMID 33961781]; RPS6KA5 (BioGRID) [PMID 33961781]; RTCA (BioGRID) [PMID 33961781]; RTEL1 (BioGRID) [PMID 33961781]; RTKN (BioGRID) [PMID 33961781]; RUFY1 (BioGRID) [PMID 33961781]; RUNDC1 (BioGRID) [PMID 33961781].
EEF1AKMT3 interacts with RUVBL1 (BioGRID) [PMID 23349634]; RUVBL2 (BioGRID) [PMID 23349634]; SAMD1 (BioGRID) [PMID 33961781]; SAR1A (BioGRID) [PMID 23349634]; SBF1 (BioGRID) [PMID 33961781]; SBF2 (BioGRID) [PMID 33961781]; SELENOO (BioGRID) [PMID 33961781]; SETX (BioGRID) [PMID 33961781]; SHKBP1 (BioGRID) [PMID 33961781]; SIX4 (BioGRID) [PMID 33961781]; SKIC3 (BioGRID) [PMID 33961781]; SLFN5 (BioGRID) [PMID 33961781]; SMARCAD1 (BioGRID) [PMID 33961781]; SMARCAL1 (BioGRID) [PMID 33961781]; SMC1A (BioGRID) [PMID 23349634, 33961781]; SMC2 (BioGRID) [PMID 33961781]; SMC3 (BioGRID) [PMID 23349634]; SMC4 (BioGRID) [PMID 33961781]; SMCHD1 (BioGRID) [PMID 33961781]; SMG8 (BioGRID) [PMID 33961781]; SMYD3 (BioGRID) [PMID 33961781]; SNX3 (BioGRID) [PMID 33961781]; SNX4 (BioGRID) [PMID 33961781]; SPG11 (BioGRID) [PMID 33961781]; SSH3 (BioGRID) [PMID 33961781].
EEF1AKMT3 interacts with STAT1 (BioGRID) [PMID 33961781]; STAT3 (BioGRID) [PMID 33961781]; STIP1 (BioGRID) [PMID 23349634]; STK39 (BioGRID) [PMID 33961781]; STRN4 (BioGRID) [PMID 33961781]; SYMPK (BioGRID) [PMID 33961781]; TBC1D15 (BioGRID) [PMID 33961781]; TBC1D2B (BioGRID) [PMID 33961781]; TBC1D9B (BioGRID) [PMID 33961781]; TBK1 (BioGRID) [PMID 33961781]; TCF7L2 (BioGRID) [PMID 33961781]; TCP1 (BioGRID) [PMID 23349634]; TELO2 (BioGRID) [PMID 33961781]; THBS1 (BioGRID) [PMID 33961781]; THUMPD3 (BioGRID) [PMID 33961781]; TIPRL (BioGRID) [PMID 23349634]; TONSL (BioGRID) [PMID 33961781]; TRIM47 (BioGRID) [PMID 33961781]; TRIM65 (BioGRID) [PMID 33961781]; TRIP12 (BioGRID) [PMID 33961781]; TSC2 (BioGRID) [PMID 33961781]; TSPYL1 (BioGRID) [PMID 33961781]; TTF2 (BioGRID) [PMID 33961781]; TTLL12 (BioGRID) [PMID 33961781]; TUBA1A (BioGRID) [PMID 33961781].
EEF1AKMT3 interacts with TUBB2A (BioGRID) [PMID 23349634]; TUBB3 (BioGRID) [PMID 23349634]; TUBB4A (BioGRID) [PMID 23349634]; TUBB6 (BioGRID) [PMID 23349634]; TUBB8 (BioGRID) [PMID 23349634]; TUBBP5 (BioGRID) [PMID 23349634]; UBA1 (BioGRID) [PMID 23349634]; UBB (BioGRID) [PMID 23349634]; UBC (BioGRID) [PMID 23349634]; UBE3A (BioGRID) [PMID 33961781]; UBL4A (BioGRID) [PMID 23349634]; UBXN1 (BioGRID) [PMID 33961781]; UBXN6 (BioGRID) [PMID 33961781]; UCKL1 (BioGRID) [PMID 33961781]; UHRF1 (BioGRID) [PMID 33961781]; USP32 (BioGRID) [PMID 33961781]; USP34 (BioGRID) [PMID 33961781]; USP4 (BioGRID) [PMID 33961781]; USP48 (BioGRID) [PMID 33961781]; VAC14 (IntAct/BioGRID) [PMID 32296183]; VBP1 (BioGRID) [PMID 23349634]; VCPIP1 (BioGRID) [PMID 33961781]; VPS13B (BioGRID) [PMID 33961781]; VPS13C (BioGRID) [PMID 33961781]; VPS41 (BioGRID) [PMID 33961781].
EEF1AKMT3 interacts with WASHC4 (BioGRID) [PMID 33961781]; WDHD1 (BioGRID) [PMID 33961781]; WDR74 (BioGRID) [PMID 33961781]; WDR81 (BioGRID) [PMID 33961781]; WNK1 (BioGRID) [PMID 33961781]; WNK2 (BioGRID) [PMID 33961781]; XAB2 (BioGRID) [PMID 33961781]; YTHDF1 (BioGRID) [PMID 33961781]; ZC3H7B (BioGRID) [PMID 33961781]; ZIC1 (IntAct/BioGRID) [PMID 32296183]; ZMYM4 (BioGRID) [PMID 33961781]; ZNG1C (BioGRID) [PMID 33961781]; ZNHIT6 (BioGRID) [PMID 33961781]; ZSWIM8 (BioGRID) [PMID 33961781]; ZW10 (BioGRID) [PMID 33961781].